Organism: Mus musculus
Source: MSigDB 2026.2.Mm, Mammalian Phenotype Ontology

Members (7):
C5ar1, C3ar1, Slc4a5, Ctnna1, Adamtsl4, C3, Hadha

Gene set: MP_ABNORMAL_C_WAVE_SHAPE
any anomaly in the graphical representation of the c-wave in the electroretinogram; the ERG c-wave can be used to assess the functional integrity of the photoreceptors, the pigment epithelial cells and the interactions between them.
Exact source: MP:0012040
